PRCP (Homo sapiens): relations recorded in curated interaction databases

PRCP interacts with ABCE1 (BioGRID) [PMID 25659154]; AGT (HPRD) [PMID 28321]; ATF1 (BIND) [PMID 15806162]; ATF2 (BIND) [PMID 15546613]; BCL3 (BIND) [PMID 15829968]; BCOR (BioGRID) [PMID 26687479]; CCP110 (IntAct) [PMID 35709258]; CHUK (BIND) [PMID 15494311, 15808510]; CREB1 (BIND) [PMID 15806162]; CREBBP (BIND) [PMID 15808510]; CTNNB1 (BIND) [PMID 15592430, 15829968]; DDX39A (BioGRID) [PMID 32393512]; E2F1 (BIND) [PMID 11799067, 15574337]; E2F2 (BIND) [PMID 15574337]; E2F3 (BIND) [PMID 15574337]; E2F4 (BIND) [PMID 11799067, 15525513, 15782160]; ELK1 (BIND) [PMID 15806162]; EP300 (BIND) [PMID 15494311]; ERBB2 (BIND) [PMID 15380516]; ERCC3 (BIND) [PMID 15893730]; ESR1 (BIND) [PMID 15808510]; ESX1 (BIND) [PMID 15897875]; FAM133A (BioGRID) [PMID 33961781]; FBXO2 (BioGRID) [PMID 33961781]; FBXO6 (IntAct/BioGRID) [PMID 22268729, 26186194, 28514442, 32409323, 33961781].
PRCP interacts with GPR37L1 (IntAct) [PMID 20517885]; GTF2B (BIND) [PMID 15897875]; H3-4 (BIND) [PMID 15494311]; HDAC3 (BIND) [PMID 15494311, 15829968]; HIBCH (BioGRID) [PMID 26344197]; HNF4A (BIND) [PMID 14988562]; HNRNPH2 (IntAct/BioGRID) [PMID 26496610]; IFI35 (BIND) [PMID 15380516]; IGF2R (BioGRID) [PMID 33961781]; IKBKB (BIND) [PMID 15494311]; ISOC1 (BioGRID) [PMID 22863883]; JUN (BIND) [PMID 15546613, 15806162]; KAT5 (BIND) [PMID 15829968]; KCMF1 (BioGRID) [PMID 25582440]; KLF2 (BIND) [PMID 15735666]; LDHA (BioGRID) [PMID 26344197]; LDHB (BioGRID) [PMID 26344197]; MAP3K1 (BIND) [PMID 15829968]; MBD1 (BIND) [PMID 14633992]; MBD2 (BIND) [PMID 14633992]; MBD3 (BIND) [PMID 14633992]; MECP2 (BIND) [PMID 14633992]; MED1 (BIND) [PMID 15989967]; MYC (BIND) [PMID 15856024]; MYCN (BIND) [PMID 15660126].
PRCP interacts with NCDN (BioGRID) [PMID 22863883]; NCOA3 (BIND) [PMID 15808510]; NCOR1 (BIND) [PMID 15829968]; NCOR2 (BIND) [PMID 15494311]; NFKB1 (BIND) [PMID 15494311, 15829968]; NFYC (BioGRID) [PMID 35831314]; NPEPPS (BioGRID) [PMID 35831314]; NUCKS1 (BioGRID) [PMID 22863883]; NUDT21 (BioGRID) [PMID 35831314]; NUTF2 (BioGRID) [PMID 26344197]; OGFOD1 (BioGRID) [PMID 22863883]; OGT (BioGRID) [PMID 32994395]; ORC2 (BIND) [PMID 15910003]; PDHA1 (BioGRID) [PMID 35831314]; PDHB (BioGRID) [PMID 35831314]; PDIA4 (BioGRID) [PMID 22863883]; PGAM1 (BioGRID) [PMID 26344197]; PIAS2 (BIND) [PMID 15580267]; PLPBP (BioGRID) [PMID 22863883]; PNPO (BioGRID) [PMID 26344197]; POC5 (IntAct) [PMID 35709258]; POLR2A (BIND) [PMID 15565158, 15808510, 15829968, 15899964]; POU5F1 (BioGRID) [PMID 26687479]; PPP1R2 (BioGRID) [PMID 22863883]; PRG2 (BioGRID) [PMID 33961781].
PRCP interacts with PRKN (BioGRID) [PMID 35509820]; RB1 (BIND) [PMID 15716956]; RBL2 (BIND) [PMID 15525513]; RELA (BIND) [PMID 15494311, 15652748, 15660126]; RUVBL1 (BIND) [PMID 15829968]; RUVBL2 (BIND) [PMID 15829968]; SERPINB13 (BIND) [PMID 15829968]; SMAD3 (IntAct/BioGRID) [PMID 26496610]; SP1 (BIND) [PMID 11988536]; SRF (BIND) [PMID 15806162]; STK24 (BioGRID) [PMID 22863883]; TAB2 (BIND) [PMID 15829968]; TAF1 (BIND) [PMID 12808131, 15899964, 15988478]; TAFA4 (IntAct/BioGRID) [PMID 28514442, 33961781]; TGOLN2 (BioGRID) [PMID 35696571]; TMEM192 (BioGRID) [PMID 33545068]; TOMM40 (BioGRID) [PMID 26344197]; TRIM67 (BioGRID) [PMID 36215168]; TUBB4B (BioGRID) [PMID 22863883]; UBE2D1 (BIND) [PMID 15494311]; VDR (IntAct/BioGRID) [PMID 21988832]; XRCC5 (BIND) [PMID 15910003]; YWHAE (BIND) [PMID 15494311]; ZBTB17 (BIND) [PMID 15856024]; ZBTB33 (BIND) [PMID 15543138].
PRCP interacts with ZRANB1 (BioGRID) [PMID 35944360].